# SWI/SNF AND TRANSCRIPTION REGULATOR

Organism: Homo sapiens
Source: Enrichr library CM4AI U2OS Protein Localization Assemblies
Set type: subunits of a protein complex or assembly
Resource: https://cm4ai.org/

Genes (57):
USP1 TAF4 SS18L1 SMARCB1 SMARCC1 SMARCD1 DPF1 TAF3 KPNA6 BICRAL TAF5 CHD8 TAF1 TAF8 SMARCD3 ACTL6A CDCA2 KPNA2 BRD7 ARID2 ARID1A CARM1 RNMT BRD9 BICRA
SMARCA2 SMARCD2 CCNT1 SRCAP DPF2 NUP50 SRRT TAF7 CTDSPL2 TAF6 PHF10 TADA1 UBA3 NOS1AP SMARCC2 BCL7B PBRM1 PDIK1L TAF9 BCL7C TAF7L SMARCE1 BCL7A KPNA5 SMARCA4
ARID1B CDCA7 KPNA1 BOD1L1 TAF4B ATXN7 SF3B5
